Organism: Canis lupus familiaris
Source: Gene Ontology annotations
Aspect: biological process
Evidence codes: IEA electronic annotation

Genes annotated directly (1):
- ZDBF2 (zinc finger DBF-type containing 2): involved in, IEA

Further genes annotated to more specific terms (14):
- A0A8I3NWU9
- CTCF (CCCTC-binding factor)
- CTCFL (CCCTC-binding factor like)
- DCAF13 (DDB1 and CUL4 associated factor 13)
- DDB1 (damage specific DNA binding protein 1)
- DNMT3L (DNA methyltransferase 3 like)
- DPPA3 (developmental pluripotency associated 3)
- GABRB3 (gamma-aminobutyric acid type A receptor subunit beta3)
- METTL23 (methyltransferase like 23)
- PRMT7 (protein arginine methyltransferase 7)
- STPG1 (sperm tail PG-rich repeat containing 1)
- STPG4 (sperm-tail PG-rich repeat containing 4)
- TET3 (tet methylcytosine dioxygenase 3)
- ZNF445 (zinc finger protein 445)

GO term: epigenetic programming of gene expression
A epigenetic process that happens during embryonic development that modulates gene expression potential at later stages of development of the organism, including the adult. Epigenetic regulation takes place via chromatin remodeling either by modifying higher order chromatin fiber structure, nucleosomal histones, or cytosine DNA methylation.
Identifier: GO:0043045
Parent terms: is a epigenetic regulation of gene expression
Child terms with annotated genes: epigenetic programming in the zygotic pronuclei (9); genomic imprinting (6)
